# NAD+-histone H2BS6 serine ADP-ribosyltransferase activity

Organism: Homo sapiens
Source: Gene Ontology annotations
Aspect: molecular function
Evidence codes: IDA direct assay

Catalysis of the transfer of ADP-ribose groups to the serine-6 or an equivalent residue of the N-terminal tail of histone H2B.

Genes annotated directly (1):
- PARP1 (poly(ADP-ribose) polymerase 1): enables, IDA (part of DNA repair; part of protein localization to chromatin; occurs in site of DNA damage) PMID:34874266

Identifier: GO:0140816
Synonyms: NAD+-histone H2B-S6 serine ADP-ribosyltransferase activity; NAD+-histone-serine ADP-ribosyltransferase activity (H2B-S6 specific)
Parent terms: is a NAD+-protein-serine ADP-ribosyltransferase activity
